HAT1
Homo sapiens, Harmonizome dataset MSigDB Cancer Gene Co-expression Modules

histone acetyltransferase 1. The protein encoded by this gene is a type B histone acetyltransferase (HAT) that is involved in the rapid acetylation of newly synthesized cytoplasmic histones, which are in turn imported into the nucleus for de novo deposition onto nascent DNA chains. Histone acetylation, particularly of histone H4, plays an important role in replication-dependent chromatin assembly. Specifically, this HAT can acetylate soluble but not nucleosomal histone H4 at lysines 5 and 12, and to a lesser degree, histone H2A at lysine 5. Alternatively spliced transcript variants have been identified for this gene. [provided by RefSeq, Jun 2009] (NCBI Entrez Gene Database, 8520)

Link: http://www.broadinstitute.org/gsea/msigdb/cards/MORF_HAT1
Set type: co-expressed gene
Association: gene-gene associations by co-expression of genes across collections of microarray samples
Measurement: gene expression by microarray or RNA-seq

Genes (209):
CCT5, BUB1, CCT2, EIF4H, C1QBP, PPM1G, PMEL, SDHB, NUP153, MTHFD1, MCM3, TRAPPC3, SET, SEM1, CLTC, NONO, CDC123, CCNB1, SNRPA, MRPS18B, POM121, RNF126, TARDBP, CEBPZ, LYPLA1,
HMGB2, HNRNPM, C6orf62, NDC80, SNRPG, ANP32B, CBX3, SRSF9, USP14, ATP5MC3, HNRNPAB, PA2G4, DHX15, NUSAP1, COPS3, ATP5PF, BANF1, MRPL3, PDHB, TFDP1, RAD21, GPN1, KHDRBS1, PTPN11, RPA1,
METTL5, PSMB2, ANP32E, SRSF1, NDUFV2, PRRC2C, SRI, MAGOH, PCNA, VDAC2, MCM5, COX5A, G3BP2, POLE3, SNRNP200, COPS5, IFT25, MRPL35, SUMO1, ATP5PO, MDH1, HSPA9, DGUOK, AP2S1, TRIM28,
VBP1, U2SURP, SMG7, BUB3, STARD7, AP3S1, GNG5, AHSA1, SUZ12, SNRPE, SOD1, VDAC1, SKP1, NDUFS3, ESPL1, HNRNPU, SMC4, TOMM70, BAZ1B, DNAJC9, TAF11, RAD23A, IMMT, ICE1, COX7B,
F8A1, PRPS2, SNRPD1, SERBP1, PARK7, DOCK3, CDC23, NDUFC1, HSPE1, MRPL19, BZW1, EIF2S1, ACLY, TUFM, G3BP1, RRM1, UBE2N, HAT1, RBMX, SYPL1, NDUFV1, MCM2, SRSF3, U2AF1, SRP9,
R3HDM1, AFG3L2, NUDC, FAM120A, SSBP1, EIF1AX, FEN1, EI24, SMC1A, KPNA2, UNG, KARS1, IFRD1, CHCHD3, CSNK2B, HCCS, MSH2, PTGES3, MFAP1, DARS1, ETFA, KIF2A, AKR7A2, METAP2, RFC4,
METAP1, RAD23B, HSPA4, CHERP, MTDH, ZWINT, H2AZ1, UBE2E1, HNRNPD, CENPF, PSMD6, HDDC2, AIMP2, NSDHL, LSM2, SNRPA1, PCLAF, HNRNPA3, NDUFS1, MRPL9, UBE2L3, EIF4G1, ILF3, EIF4EBP2, VPS26A,
SART3, HNRNPR, HDAC2, PRPF31, VRK1, PRPS1, POLR2I, TARS1, GSPT1, DDX1, RTN4, DLD, DEK, PRMT1, UBAP2L, ZZZ3, CYCS, CNBP, USP1, CAPZA1, NUP50, SLBP, SMC3, PRDX3, MAML1,
ALG8, NDUFB3, PSMB7, XPO1, FUS, XPO7, LSM3, EXOSC8, HNRNPA2B1
